# CCDC43

Organism: Homo sapiens
Source: miEAA, miRTarBase mature

microRNAs (25):
- hsa-miR-1206
- hsa-miR-122-5p
- hsa-miR-145-5p
- hsa-miR-148a-5p
- hsa-miR-1914-5p
- hsa-miR-204-5p
- hsa-miR-211-5p
- hsa-miR-26a-5p
- hsa-miR-3064-3p
- hsa-miR-3161
- hsa-miR-4277
- hsa-miR-4287
- hsa-miR-4433b-3p
- hsa-miR-4469
- hsa-miR-4685-3p
- hsa-miR-4709-3p
- hsa-miR-4713-5p
- hsa-miR-4731-3p
- hsa-miR-4801
- hsa-miR-599
- hsa-miR-629-3p
- hsa-miR-6832-3p
- hsa-miR-6867-3p
- hsa-miR-7113-3p
- hsa-miR-877-3p
